Organism: Homo sapiens
Source: Harmonizome dataset HMDB Metabolites of Enzymes
Set type: metabolite
Association: protein-metabolite associations by manual literature curation
Measurement: association by literature curation

Genes (34):
MTTP, APOB, MOGAT1, LIPF, LPL, CD36, LIPA, APOC3, MOGAT2, MOGAT3, LIPE, DGAT2, CES1, PNLIPRP2, APOA4, PNPLA3, APOA1, P4HB, CPT2, CPT1B, CEL, MGLL, SLC27A1, APOE, PLB1,
DGAT1, LIPC, CETP, CPT1A, PNPLA4, APOA5, PNLIPRP1, PNLIP, LIPG

Gene set: TG(20:2n6/22:1(13Z)/18:4(6Z,9Z,12Z,15Z))
Link: http://www.hmdb.ca/metabolites/HMDB53440
